# negative regulation of telomere capping

Organism: Homo sapiens
Source: Harmonizome dataset GO Biological Process Annotations 2025
Set type: biological process
Association: gene-biological process associations from curated gene annotations
Measurement: association by literature curation

Genes (7):
- SMG6 (SMG6 nonsense mediated mRNA decay factor)
- RAD50 (RAD50 double strand break repair protein)
- ERCC1 (ERCC excision repair 1, endonuclease non-catalytic subunit)
- ARTN (artemin)
- ERCC4 (ERCC excision repair 4, endonuclease catalytic subunit)
- TERF2 (telomeric repeat binding factor 2)
- ATM (ATM serine/threonine kinase)

Link: http://amigo.geneontology.org/amigo/term/GO:1904354
